# thin interparietal bone

Organism: Mus musculus
Source: Mouse Genome Informatics, Mammalian Phenotype annotations of single-gene genotypes

reduced thickness of the bone of the cranium that lies above and anterior to the occipital bone in some mammals

Genes whose perturbation gives this phenotype (3):
- Mn1 (Mn1 proto-oncogene, transcriptional regulator): Mn1<tm1Ecz>/Mn1<tm1Ecz> PMID:15870292
- Nell1 (NEL-like 1): Nell1<l7R6-6R>/Nell1<l7R6-6R> PMID:16537572
- Shh (sonic hedgehog signaling molecule): Shh<Dsh>/Shh<+> PMID:8270769

Identifier: MP:0030277
Synonyms: decreased interparietal bone thickness; reduced interparietal bone thickness; thinned interparietal bone
Parent terms: is a small interparietal bone; is a thin neurocranium
